Disease: factor XIII deficiency
Species: Homo sapiens
Database: Alliance of Genome Resources disease annotations
Description: A blood coagulation disease that is characterized by easy bleeding, has symptom prolonged umbilical cord bleeding, epistaxis, bleeding of the gums, menorrhagia, recurrent miscarriages, abnormal scar formation and wound healing, and hemarthrosis, and has material basis in autosomal recessive inheritance of mutation of the F13A1 or F13B gene, which encodes Factor XIII, formally known as fibrin stabilizing factor.
Identifier: DOID:2211
Synonyms: F13B-RELATED CONDITION; Factor XIII Deficiencies; factor XIII deficiency disease; hereditary factor XIII deficiency disease; Laki-Lorand factor deficiency
Parent terms: is a autosomal recessive disease; is a hemorrhagic disease; is a Inherited Blood Coagulation Disease; is a Coagulation Protein Disorders
Evidence codes: IAGP association of genotype and phenotype; IEA electronic annotation

Associated genes (3):
- F13A1 (coagulation factor XIII A chain): implicated via orthology, IEA based on F13a1 (Mmu) | implicated, IAGP PMID:23508224; IAGP PMID:20179087; IAGP PMID:19937244; 5 more
- F13B (coagulation factor XIII B chain): implicated, IAGP PMID:20331752; IAGP
- LMAN1 (lectin, mannose binding 1): implicated, IAGP PMID:9546392
